Organism: Caenorhabditis elegans
Source: WormBase anatomy annotations

Genes expressed here (3):
- inx-13 (Innexin): WBPaper00034741 | enriched, WBPaper00061340
- nhr-67 (Nuclear hormone receptor family member nhr-67): WBPaper00035106
- ptr-10 (SSD domain-containing protein): WBPaper00031917 | enriched, WBPaper00061340

Genes expressed here: enriched, WBPaper00061340 (296):
acl-11, aff-1, aqp-2, atf-8, atgp-2, axl-1, BE10.4, bed-3, best-13, blmp-1, bug-1, C01B10.11, C01C10.2, C01F1.5, C02F12.8, C03G6.17, C04A11.1, C06E4.2, C07A9.12, C08G9.2, C09B8.8, C09F12.2, C09F5.1, C11H1.7, C11H1.9,
C17G1.5, C23H3.2, C25E10.5, C26B9.3, C26B9.6, C30F12.5, C38C3.6, C43D7.4, C45E5.1, C49C3.15, C49C8.8, C54F6.12, C54G4.7, cdh-3, ceh-31, cepr-104.2, che-14, clc-2, clc-5, clc-8, clp-10, clp-7, col-177, col-9, col-98,
cutl-21, cutl-24, cutl-28, cyld-1, cyp-29A2, cyp-33A1, D2030.12, dap-1, dbd-14, ddo-3, dhs-3, dhsl-4, dis-3, dma-1, dyf-4, egl-38, exc-1, exc-12, exc-7, F08G12.11, F09C6.11, F10E9.12, F11E6.8, F13E9.11, F13H10.6,
F14D7.2, F16F9.4, F20G2.3, F22B7.1, F26D11.1, F26F12.3, F32A5.4, F33G12.6, F35H8.2, F44D12.6, F46G11.2, F47H4.2, F52C9.5, F53B3.3, F53E4.2, F54C8.6, F54D12.2, F55D12.1, F57G12.2, F58E6.11, F59B2.14, F59F5.7, faah-4, fbxb-2, fbxb-24,
fbxb-36, fbxo-11.2, fem-3, flcn-1, fln-2, flp-15, fmo-2, fmo-4, fox-1, frl-1, gcy-22, gegf-1, gly-3, gmap-2, gmeb-3, gpx-5, grl-1, gst-10, gst-21, gst-28, gst-35, gst-5, H05C05.4, hgap-2, hhat-1,
hhat-2, hil-7, his-48, hot-6, hrg-1, hsp-43, hum-2, ifa-1, ifa-4, ifb-1, inx-12, inx-5, K02E10.6, K02G10.5, K09H11.9, K11G9.5, K12G11.6, kcc-3, kri-1, kup-1, lact-2, let-4, let-653, lfi-1, lgc-27,
lgc-33, lgl-1, lipl-6, lpr-1, lpr-3, lpr-4, lpr-6, lron-14, ltd-1, M03E7.2, M03F8.5, M05B5.3, mab-31, madf-1, magi-1, magu-2, mam-8, marc-4, mca-2, mex-3, mfb-1, mnr-1, moc-6, mom-1, mup-4,
nas-13, nex-3, nhr-126, nhr-183, nhr-221, nhr-23, nhr-49, nhr-55, nhr-56, nhr-58, nhr-61, nhr-91, nlp-16, nlp-57, npr-36, oac-46, obr-2, pac-1, par-3, perm-5, phaf-1, phlp-2, pqn-35, pqn-83, pros-1,
ptr-15, ptr-22, pugs-4, R01H10.4, R03A10.5, R05G6.10, R08A2.5, R09A8.5, R11G1.2, rdy-2, scly-1, sdz-33, sdz-6, sel-7, slt-1, snf-3, spig-1, spp-19, sra-32, srd-54, srg-23, srj-38, srlf-1, srlf-31, sru-27,
srx-18, srx-74, srx-76, str-169, suox-1, swt-2, syx-2, T01C8.2, T02B11.6, T03D8.6, T04C12.11, T04C12.8, T05A7.7, T07F12.1, T10B5.10, T13C2.2, T19C3.4, T19D12.6, T23B3.2, T23F2.3, T25B9.12, T27E9.6, trpa-2, tth-1, ttr-15,
ttr-18, ttr-26, ttr-31, ttr-43, ttr-51, twk-16, txt-17, ugt-55, uig-1, vet-2, W03G11.4, W06A11.1, W07G4.8, W09G12.10, wrk-1, Y110A2AL.4, Y12A6A.1, Y20F4.4, Y22D7AL.6, Y32G9B.1, Y34B4A.4, Y38A10A.11, Y38H6A.5, Y40B10A.9, Y54G2A.11,
Y54G2A.26, Y57E12AR.1, Y69H2.3, Y71F9AL.10, ZC412.10, ZC412.5, ZC449.4, ZC449.5, ZC84.7, zfh-2, zig-8, ZK1128.7, ZK131.11, ZK470.14, ZK546.2, ZK563.2, ZK688.7, ZK856.7, ZK896.5, zmp-5, ztf-1

Structure: ILshDR
Inner labial sheath
Identifier: WBbt:0004531
Parent terms: is a IL sheath cell; part of IL sensillum dorsal right; part of anterior ganglion (post)
